Organism: Homo sapiens
Source: Harmonizome dataset GO Biological Process Annotations
Set type: biological process
Association: gene-biological process associations from curated gene annotations
Measurement: association by literature curation

Genes (26):
AMOT AMOTL1 AMOTL2 CASP3 DCHS1 DVL2 FAT4 LATS1 LATS2 MOB1A MOB1B NPHP4 SAV1 STK3 STK4 TEAD1 TEAD2 TEAD3 TEAD4 TJP1 TJP2 WWC1 WWTR1 YAP1 YWHAB
YWHAE

Set: hippo signaling
The series of molecular signals mediated by the serine/threonine kinase Hippo or one of its orthologs. In Drosophila, Hippo in complex with the scaffold protein Salvador (Sav), phosphorylates and activates Warts (Wts), which in turn phosphorylates and inactivates the Yorkie (Yki) transcriptional activator. The core fly components hippo, sav, wts and mats are conserved in mammals as STK4/3 (MST1/2), SAV1/WW45, LATS1/2 and MOB1. (Gene Ontology, GO_0035329)
Link: http://amigo.geneontology.org/amigo/term/GO:0035329
